# HSPA14

Organism: Homo sapiens
Source: miEAA, miRTarBase mature

microRNAs (30):
- hsa-miR-100-5p
- hsa-miR-185-3p
- hsa-miR-190a-3p
- hsa-miR-214-5p
- hsa-miR-222-3p
- hsa-miR-3151-5p
- hsa-miR-3163
- hsa-miR-373-3p
- hsa-miR-383-3p
- hsa-miR-410-3p
- hsa-miR-4283
- hsa-miR-4447
- hsa-miR-4472
- hsa-miR-4489
- hsa-miR-4633-5p
- hsa-miR-491-5p
- hsa-miR-532-5p
- hsa-miR-548ae-3p
- hsa-miR-548ah-3p
- hsa-miR-548aj-3p
- hsa-miR-548am-3p
- hsa-miR-548aq-3p
- hsa-miR-548j-3p
- hsa-miR-548x-3p
- hsa-miR-5582-3p
- hsa-miR-6083
- hsa-miR-6514-3p
- hsa-miR-6742-5p
- hsa-miR-6811-3p
- hsa-miR-7977
